nuclear RNA-directed RNA polymerase complex
Macaca mulatta, Gene Ontology annotations

A complex required for RNAi mediated heterochromatin assembly. In S. pombe this contains RNA-directed RNA polymerase, a putative helicase and a protein containing a pap25 associated domain.

Identifier: GO:0031380
Synonyms: RDRC
Parent terms: is a RNA-directed RNA polymerase complex; is a nuclear protein-containing complex
Aspect: cellular component
Evidence codes: IBA biological aspect of ancestor

Genes annotated directly (1):
- ZNFX1 (zinc finger NFX1-type containing 1): part of, IBA
